# establishment of epithelial cell apical/basal polarity

Organism: Homo sapiens
Source: Gene Ontology annotations
Aspect: biological process
Evidence codes: IBA biological aspect of ancestor; IDA direct assay; IEA electronic annotation; IMP mutant phenotype; ISS sequence or structural similarity

The specification and formation of the apicobasal polarity of an epithelial cell.

Genes annotated directly (9):
- CAMSAP3 (calmodulin regulated spectrin associated protein family member 3): involved in, IDA PMID:26715742; IDA PMID:27802168; IEA
- OPHN1 (oligophrenin 1): involved in, IMP PMID:22891260
- NHERF1 (NHERF family PDZ scaffold protein 1): involved in, IMP (occurs in intestinal epithelial cell; happens during gland morphogenesis) PMID:24862762
- CDC42 (cell division cycle 42): involved in, IMP PMID:22891260
- SYNE4 (spectrin repeat containing nuclear envelope family member 4): involved in, ISS; IBA; IEA
- MSN (moesin): involved in, IMP (occurs in intestinal epithelial cell; happens during gland morphogenesis) PMID:24862762
- RHOA (ras homolog family member A): involved in, IMP PMID:22891260
- MYO9A (myosin IXA): involved in, IMP PMID:22891260; IBA
- SH3BP1 (SH3 domain binding protein 1): involved in, IMP PMID:22891260

Shown not to apply (1):
- EZR (ezrin): involved in, IMP PMID:24862762

Identifier: GO:0045198
Parent terms: is a polarized epithelial cell differentiation; is a establishment of apical/basal cell polarity; is a establishment or maintenance of epithelial cell apical/basal polarity; is a establishment of epithelial cell polarity
